Gene list: GLUCOCORTICOID-INDUCED OSTEONECROSIS
Species: Homo sapiens
Database: Enrichr library GWAS Catalog 2025
Set type: genes mapped to variants associated with a trait
Resource: https://www.ebi.ac.uk/gwas

Genes (9):
CCND2, GRIK1, GRIN3A, KCNMA1, KLF12, NARF, PCSK5, SOX14, ZFHX3
